Organism: Homo sapiens
Source: Probes & Drugs

Targets (8):
- CCND1 (cyclin D1): cellular pActivity 6.03
- CCNE1 (cyclin E1): cellular pActivity 8.3
- CCNK (cyclin K): cellular pActivity 7.92
- CCNT1 (cyclin T1): cellular pActivity 7.92
- CDK12 (cyclin dependent kinase 12): cellular pActivity 7.54
- CDK13 (cyclin dependent kinase 13): cellular pActivity 7.92
- CDK2 (cyclin dependent kinase 2): cellular pActivity 8.3
- CDK9 (cyclin dependent kinase 9): cellular pActivity 7.92

Compound: PD238783
